GOBP_PHOSPHATIDYLCHOLINE_BIOSYNTHETIC_PROCESS
Mus musculus, MSigDB 2026.2.Mm, GO biological process

phosphatidylcholine biosynthetic process

Exact source: GO:0006656

Members (23):
Acsl3, Apoa1, Apoa2, Capn2, Cept1, Chka, Chkb, Chpt1, Dhrs7b, Fabp3, Fabp5, Fgf7, Gpat4, Kat5, Lcat, Lpcat1, Lpcat3, Pcyt1a, Pcyt1b, Pemt, Prkaa1, Prkaa2, Rab38
